Organism: Caenorhabditis elegans
Source: WormEnrichr library GO Cellular Component AutoRIF Predicted zscore
Set type: genes predicted for the term from their co-expression with genes already linked to it

Genes (200):
adpr-1, ama-1, ani-2, apc-1, apc-17, aspm-1, athp-1, atl-1, atm-1, attf-3, B0250.7, B0511.12, bath-11, bath-12, bath-14, bath-19, bath-34, bath-7, bltp-2, btf-1, C09D4.4, C14B1.7, C16A11.3, C16A11.4, C16A11.5,
C18H2.2, C27F2.7, C28A5.1, C30G12.6, C50F2.2, catp-6, ceh-92, citk-2, clk-2, cmtr-1, coh-4, cyk-3, D1044.6, D2005.4, dars-2, dcaf-1, ddx-19, dgk-4, dhc-1, dna-2, dock-11, dog-1, duo-1, duo-3, ecps-1,
ect-2, eel-1, egl-45, ego-1, ekl-6, F01G4.4, F09E5.10, F23H11.2, F25G6.9, F45F2.10, F52C6.3, F54B3.1, F54D10.4, F54E12.2, F59H6.2, fbxa-197, fbxa-198, fbxa-212, fbxa-217, gcn-2, gex-3, glh-2, glp-1, gsox-1, H05L14.2,
hcp-1, hecd-1, herd-1, heri-1, him-1, hrde-1, htp-3, hum-2, icp-1, imb-3, ints-1, ints-2, ints-4, K05C4.4, K06B9.4, K09D9.12, K11H3.4, K11H3.8, K12D12.5, klp-19, let-363, let-716, lex-1, lin-13, lrg-1,
M04F3.5, M116.5, mel-28, met-2, mip-2, morc-1, mre-11, msh-2, msh-5, msh-6, mut-7, nefr-1, nmy-2, nop-1, nos-1, npp-10, npp-12, npp-14, npp-15, npp-21, npp-3, npp-6, npp-9, par-4, parg-1,
parp-1, picd-1, pid-5, pms-2, pold-1, pole-1, polq-1, ppm-1.D, ppw-2, prg-1, prp-8, psme-4, puf-8, R05D3.12, R06C7.2, R119.1, rde-1, rmh-1, rod-1, rpn-2, rrf-3, rsa-2, rtel-1, scc-1, scc-2,
scc-3, sep-1, set-9, smc-4, smc-6, smgl-1, smgl-2, snpc-4, snrp-200, spd-5, T14B4.1, T23H2.3, T24B8.7, T26A5.2, taf-6.2, tat-3, tbcd-1, tim-1, toe-1, top-3B, tpp-2, trr-1, ubr-1, ubr-4, viln-1,
vps-8, wago-1, wrn-1, xpd-1, Y35H6.3, Y37H2A.18, Y37H2A.7, Y41D4B.4, Y48G1BL.5, Y48G1C.8, Y53C10A.1, Y53F4B.9, Y57A10A.1, Y57A10A.31, Y57A10A.4, Y57A10A.7, Y75B8A.13, Y82E9BR.2, ythc-2, ZC317.7, zim-3, ZK688.5, znfx-1, ztf-20, zyg-9

Set: autosome (GO:0030849)
